MP_DILATED_SEMINIFEROUS_TUBULE
Mus musculus, MSigDB 2026.2.Mm, Mammalian Phenotype Ontology

the luminal space of one or more of the seminiferous tubules is increased in volume or area, usually with an increase in contained fluid

Exact source: MP:0009257

Members (8):
Adgrg2, E2f5, Esr1, Gba2, Lrat, Nr0b1, Orai1, Vdr
